# sphingolipid metabolic process

Organism: Homo sapiens
Source: miEAA, miRPathDB GO Biological process mature

microRNAs (4):
hsa-miR-148b-3p, hsa-miR-125b-1-3p, hsa-miR-205-5p, hsa-miR-1204
